Substance-P receptor (TACR1)
Therapeutic Target Database, successful target

Gene: TACR1
Synonyms: Tachykinin receptor 1; Tachykinin neurokinin 1 receptor; Tachykinin 1 receptor; TACR1; Substance P receptor; SPR; Neurokinin 1 receptor; NK-1R; NK-1 receptor
Class: GPCR rhodopsin
Function: This is a receptor for the tachykinin neuropeptide substance P. It is probably associated with G proteins that activate a phosphatidylinositol-calcium second messenger system. The rank order of affinity of this receptor to tachykinins is: substance P > substance K > neuromedin-K.

Drugs by highest clinical status
Approved: Rolapitant (antagonist); Aprepitant (antagonist); Palonosetron + fosnetupitant (antagonist); Selegiline (antagonist)
Phase 3: Serlopitant (antagonist); Netupitant (antagonist); LY-686017 (antagonist); Elinzanetant
Phase 2: VOFOPITANT HYDROCHLORIDE (antagonist); LY-2590443 (antagonist); LANEPITANT (antagonist); DAPITANT (antagonist); TKA-731 (antagonist); SSR240600 (antagonist); GW 597599 (antagonist); Orvepitant (antagonist); SCH-900978 (antagonist); CP-122721 (antagonist); NKP 608 (antagonist); FR139317 (antagonist)
Phase 1: Figopitant (antagonist); CJ-12255 (antagonist); GSK1144814 (modulator)
Withdrawn from market: Casopitant (antagonist)
Discontinued in Phase 3: L-759274 (antagonist); BL-1832 (antagonist)
Discontinued in Phase 2: Ezlopitant (antagonist); FK-888 (antagonist); GSK 679769 (antagonist); TAK-637 (antagonist); CGP-49823 (antagonist); TA-5538 (antagonist); Nolpitantium besilate (antagonist); FK-224 (modulator); DNK-333 (modulator); CS-003 (antagonist)
Discontinued in Phase 1/2: AVE-5883 (modulator)
Discontinued in Phase 1: SLV-323 (modulator); SDZ-NKT-343 (antagonist)
Terminated: CI-1021 (antagonist); L-733060 (inhibitor); CP-96345 (inhibitor); L-741671 (inhibitor); GR-82334 (antagonist); WIN-64821 (antagonist); RP-67580 (antagonist); FK-355 (antagonist); MEN-11467 (antagonist); MEN-11149 (antagonist); FR-113680 (inhibitor); L-732138 (inhibitor)
Investigative: Arg-Pro-Lys-Pro-Ala-Ser-Phe-Phe-Gly-Leu-Met-NH2 (inhibitor); L-708568 (inhibitor); Homspera (agonist); (D)-Phe-(D)-Phe-NH2 (inhibitor); EU-C-001 (modulator); [125I]L703,606 (antagonist); physalaemin (agonist); H-Tyr(OMe)-Phe(2-Me)-NH2 (inhibitor); 2-Phenyl-3-(1-phenyl-ethoxy)-piperidine (inhibitor); H-Tyr-Ala-Phe-Phe-NH2 (inhibitor); H-Tyr-Pro-Phe-Ala-NH2 (inhibitor); [18F]SPA-RQ (antagonist); SP-SAP (inhibitor); 3,6-Diphenyl-1-oxa-7-aza-spiro[4.5]decane (inhibitor); CP-99,994 (antagonist); H-Arg-Pro-Lys-Pro-Gln-Gln-Phe-OH (inhibitor); Pro-Lys-Pro-Gln-Gln-Phe-Phe-Gly-Leu-Met-NH2 (inhibitor); H-Pro-Phe-Phe-NH2 (inhibitor); Arg-Pro-Lys-Pro-Ala-Gln-Phe-Phe-Gly-Leu-Met-NH2 (inhibitor); WIN-66306 (modulator); spantide II (antagonist); [Sar9,Met(O2)11]-SP (inhibitor); Ac-Phe-Phe-NH2 (inhibitor); WIN-64745 (modulator); Septide (agonist); H-Leu-Phe-NH2 (inhibitor); (D)-Phe-(L)-Phe-NH2 (inhibitor); H-Tyr-Pro-Phe-Phe-OH (inhibitor); Arg-Pro-Lys-Pro-Gln-Ser-Phe-Phe-Gly-Leu-Met-NH2 (inhibitor); (L)-Phe-(D)-Phe-NH2 (inhibitor); Substance P (inhibitor); L-703,606 (antagonist); H-Phe-NH2 (inhibitor); T2328 (antagonist); R116031 (antagonist); H-Ala-Pro-Phe-Phe-NH2 (inhibitor); 3-Benzyloxy-2-phenyl-piperidine (inhibitor); befetupitant (antagonist); L-736281 (inhibitor); CP-100263 (antagonist); WIN-68577 (modulator); 7-METHYL-8-OXO-5-P-TOLYL-7,8-DIHYDRO-[1,7]NAPHTHYRIDINE-6-CARBOXYLIC ACID (3,5-BIS-TRIFLUOROMETHYL-BENZYL)-METHYL-AMIDE (STRUCTURAL MIX) (inhibitor); 7-METHYL-8-OXO-5-P-TOLYL-7,8-DIHYDRO-[1,7]NAPHTHYRIDINE-6-CARBOXYLIC ACID (S)-[(S)-1-(3,5-BIS-TRIFLUOROMETHYL-PHENYL)-ETHYL]-METHYL-AMIDE (ENANTIOMERIC MIX) (inhibitor); SPANTIDE (inhibitor); S-41744 (antagonist); 7-METHYL-8-OXO-5-P-TOLYL-7,8-DIHYDRO-[1,7]NAPHTHYRIDINE-6-CARBOXYLIC ACID (S)-[(R)-1-(3,5-BIS-TRIFLUOROMETHYL-PHENYL)-ETHYL]-METHYL-AMIDE (ENANTIOMERIC MIX) (inhibitor); H-Phe-Phe-NH2 (inhibitor); MDL-28163 (inhibitor); kassinin (agonist); eledoisin (agonist); H-Tyr-Pro-Ala-Phe-NH2 (inhibitor); ZD-6021 (modulator); neurokinin A (agonist); SCH 206272 (antagonist); H-Tyr-D-Ala-Gly Phe-Pro-Leu-Trp-O-3,5-Bzl(CF3)2 (inhibitor); H-Tyr-D-Ala-Gly-Phe-Pro-Leu-Trp-NMe-3,5-Bzl(CF3)2 (inhibitor); H-Tyr-D-Ala-Gly-Phe-Pro-Leu-Trp-O-Bzl (inhibitor); Tyr-D-Ala-Gly-Phe-Met-Pro-Leu-Trp-NH-Bzl (inhibitor); H-Tyr-D-Ala-Gly-Phe-Pro-Leu-Trp-NH-3,5-Bzl(CF3)2 (inhibitor); H-Tyr-D-Ala-Gly-Phe-Pro-Leu-Trp-NMe-Bzl (inhibitor)
Investigative: H-Tyr-D-Ala-Gly-Phe-Pro-Leu-Trp-NH-Bzl (inhibitor); ENDOMORPHIN 2 (inhibitor); R-226161 (inhibitor); 4-(4-butylpiperidin-1-yl)-1-o-tolylbutan-1-one (inhibitor)
